Organism: Arabidopsis thaliana
Source: Gene Ontology annotations
Aspect: biological process
Evidence codes: IBA biological aspect of ancestor; IDA direct assay; IEA electronic annotation; IEP expression pattern; IMP mutant phenotype; TAS traceable author statement

Genes annotated directly (204):
- 2-Cys Prx B: involved in, IBA
- ABO1: involved in, IMP PMID:19500300
- ACO2: acts upstream of or within, IMP PMID:17013749
- ACO3: acts upstream of or within, IMP PMID:17013749
- ACS6: acts upstream of or within, IEP PMID:10444084
- ADC1: acts upstream of or within, IEP PMID:15634198 | involved in, IEA
- ADC2: acts upstream of or within, IEP PMID:15634198 | involved in, IEA
- AER (alkenal reductase): acts upstream of or within, IMP PMID:16299173; IEP PMID:7592828 | involved in, IBA; IEA
- AGC2-1: acts upstream of or within, IEP PMID:21276203 | involved in, IEP PMID:21276203
- APX2 (ascorbate peroxidase 2): acts upstream of or within, IDA PMID:9306697 | involved in, IEA
- APX3: acts upstream of or within, IMP PMID:10501032 | involved in, IEA
- AT1G01230: acts upstream of or within, IMP PMID:27923879
- AT1G07400: acts upstream of or within, IEP PMID:15634198
- AT1G11210 (cotton fiber protein, putative (DUF761)): acts upstream of or within, IMP PMID:18614705
- AT1G13340: acts upstream of or within, IMP PMID:18614705
- AT1G19020: acts upstream of or within, IMP PMID:18614705
- AT1G21520: acts upstream of or within, IMP PMID:18614705
- AT1G26320: acts upstream of or within, IEP PMID:7592828 | involved in, IBA
- AT1G27330: acts upstream of or within, IMP PMID:18614705
- AT1G27350: acts upstream of or within, IMP PMID:18614705
- AT1G32220 (NAD(P)-binding Rossmann-fold superfamily protein): acts upstream of or within, IMP PMID:18614705
- AT1G50290: acts upstream of or within, IMP PMID:18614705
- AT1G52200 (PLAC8 family protein): acts upstream of or within, IMP PMID:18614705
- AT1G64360: acts upstream of or within, IMP PMID:18614705 | involved in, IEP PMID:27462324
- AT1G69190 (Dihydropterin pyrophosphokinase / Dihydropteroate synthase): acts upstream of or within, IMP PMID:17289662
- AT1G72060: acts upstream of or within, IMP PMID:18614705
- AT1G73120: acts upstream of or within, IMP PMID:18614705
- AT1G75280: acts upstream of or within, IEP PMID:7592828
- AT1G78410: acts upstream of or within, IMP PMID:18614705 | involved in, IMP PMID:37565511
- AT1G80130: acts upstream of or within, IMP PMID:18614705
- AT2G03380: acts upstream of or within, IMP PMID:27994613
- AT2G04795: acts upstream of or within, IMP PMID:18614705
- AT2G15560: acts upstream of or within, IMP PMID:18614705
- AT2G19310: acts upstream of or within, IMP PMID:18614705
- AT2G21195: acts upstream of or within, IMP PMID:18614705
- AT2G22080: acts upstream of or within, IMP PMID:18614705
- AT2G24550: acts upstream of or within, IMP PMID:18980652 | involved in, IEA
- AT2G25625: involved in, IEP PMID:25538186; IMP PMID:25538186
- AT2G29500: acts upstream of or within, IEP PMID:15634198
- AT2G44240: acts upstream of or within, IMP PMID:18614705
- AT3G02860: involved in, IDA PMID:26583028
- AT3G03080: involved in, IBA; IEA
- AT3G03170 (uncharacterized protein): acts upstream of or within, IMP PMID:18980652 | involved in, IEA
- AT3G06590: involved in, IMP PMID:24009530
- AT3G07700: involved in, IMP PMID:24117441
- AT3G07930: involved in, IMP PMID:25900572
- AT3G08670: acts upstream of or within, IMP PMID:18614705
- AT3G10020: acts upstream of or within, IMP PMID:18614705
- AT3G11630: involved in, IBA
- AT3G14430: acts upstream of or within, IMP PMID:18614705
- AT3G16670: acts upstream of or within, IMP PMID:18614705
- AT3G20340: acts upstream of or within, IMP PMID:18614705
- AT3G23910 (reverse transcriptase-like protein): acts upstream of or within, IMP PMID:18614705
- AT3G46430 (ATP synthase): involved in, IEP PMID:18338219; IMP PMID:18338219
- AT3G46930: acts upstream of or within, IMP PMID:26222830
- AT3G53990: acts upstream of or within, IMP PMID:26734042
- AT3G59630: involved in, IEP PMID:40200557
- AT3G59845: acts upstream of or within, IEP PMID:7592828
- AT3G60980: acts upstream of or within, IMP PMID:18614705
- AT4G08940: acts upstream of or within, IMP PMID:18614705
- AT4G12000: acts upstream of or within, IMP PMID:18614705
- AT4G17070: acts upstream of or within, IMP PMID:18614705
- AT4G17410: involved in, IEP PMID:27676073
- AT4G20830: acts upstream of or within, IEP PMID:15634198
- AT4G31510: acts upstream of or within, IMP PMID:18980652 | involved in, IEA
- AT5G09830: acts upstream of or within, IMP PMID:25928219
- AT5G16960: acts upstream of or within, IEP PMID:7592828 | involved in, IBA
- AT5G16980: acts upstream of or within, IEP PMID:7592828 | involved in, IBA
- AT5G16990: acts upstream of or within, IEP PMID:7592828 | involved in, IBA; IEA
- AT5G17000: acts upstream of or within, IEP PMID:7592828 | involved in, IEA
- AT5G18040: acts upstream of or within, IMP PMID:18614705
- AT5G19875: acts upstream of or within, IMP PMID:18614705
- AT5G21100: involved in, IMP PMID:15883131
- AT5G21280: acts upstream of or within, IMP PMID:31250033
- AT5G21940 (hybrid signal transduction histidine kinase M-like protein): acts upstream of or within, IMP PMID:18980652 | involved in, IEA
- AT5G24890: acts upstream of or within, IMP PMID:18980652 | involved in, IEA
- AT5G27830: acts upstream of or within, IMP PMID:18614705
- AT5G37940: acts upstream of or within, IEP PMID:7592828 | involved in, IBA
- AT5G37980: acts upstream of or within, IEP PMID:7592828 | involved in, IBA
- AT5G38000: acts upstream of or within, IEP PMID:7592828 | involved in, IBA
- AT5G42000: acts upstream of or within, IMP PMID:27923879
- AT5G44380 (FAD-binding Berberine family protein): acts upstream of or within, IEP PMID:15634198
- AT5G50350: acts upstream of or within, IMP PMID:18614705
- AT5G51740: acts upstream of or within, IMP PMID:28936218
- AT5G59080: acts upstream of or within, IMP PMID:18614705
- AT5G62030: involved in, IEP PMID:40200557
- AtATG18a: involved in, IEP PMID:17098847
- ATH13: involved in, IMP PMID:18390807; IMP PMID:24117441
- ATR1: acts upstream of or within, IEP PMID:9501110
- BCB: acts upstream of or within, TAS PMID:10712528
- CAT2: acts upstream of or within, IMP PMID:17877712 | involved in, IEA
- CDSP32: involved in, TAS PMID:12084836
- CEF: acts upstream of or within, IEP PMID:11053466
- CHL: acts upstream of or within, IMP PMID:19674405
- CPSF30: acts upstream of or within, IMP PMID:18545667
- CRK11: acts upstream of or within, IEP PMID:10377997 | involved in, IEA
- CSD1: acts upstream of or within, TAS PMID:12028573; IEP PMID:9765550
- CSD2: acts upstream of or within, IDA PMID:15772282
- CSD3 (copper/zinc superoxide dismutase 3): acts upstream of or within, IEP PMID:9765550; TAS PMID:9765550
- CYSA: acts upstream of or within, IMP PMID:18523728 | involved in, IEA
- CYSB (cystatin B): acts upstream of or within, IMP PMID:18523728 | involved in, IEA
- DES1: acts upstream of or within, IMP PMID:19955263
- DIN10: acts upstream of or within, IEP PMID:18502973
- DOX1: acts upstream of or within, IMP PMID:12060227 | involved in, IEA
- EIN2: acts upstream of or within, TAS PMID:10381874
- ELO1: involved in, IMP PMID:19500300
- ELP2: involved in, IMP PMID:19500300
- ELP6: involved in, IMP PMID:19500300
- ERD5: acts upstream of or within, IEP PMID:9449849
- FC1: acts upstream of or within, IEP PMID:17416636
- FER2: acts upstream of or within, IMP PMID:18826427 | involved in, IEA
- FH: acts upstream of or within, IMP PMID:17092311
- FQR1 (flavodoxin-like quinone reductase 1): involved in, IDA PMID:11842161
- FSD1: involved in, IEP PMID:41759612
- FSD2: involved in, IEP PMID:41759612
- FSD3: involved in, IEP PMID:41759612
- GAPC1 (glyceraldehyde-3-phosphate dehydrogenase C subunit 1): acts upstream of or within, IEP PMID:8278495
- GATL10 (galacturonosyltransferase-like 10): acts upstream of or within, IEP PMID:18502973 | involved in, IBA
- GGT1: acts upstream of or within, IDA PMID:17316175
- GLYI4: involved in, IEP PMID:21213008
- GLYR1: acts upstream of or within, IMP PMID:12882961
- GolS1 (galactinol synthase 1): acts upstream of or within, IEP PMID:18502973 | involved in, IEA
- GolS2 (galactinol synthase 2): acts upstream of or within, IEP PMID:18502973 | involved in, IEA
- GolS3: acts upstream of or within, IEP PMID:18502973 | involved in, IEA
- GolS4: acts upstream of or within, IEP PMID:18502973 | involved in, IEA
- GPX8: acts upstream of or within, IMP PMID:22773682 | involved in, IEA
- GSTF11: acts upstream of or within, IEP PMID:9449849
- GSTF6: acts upstream of or within, IEP PMID:9501110
- GSTU19 (glutathione S-transferase TAU 19): acts upstream of or within, IEP PMID:12207667
- GSTU5: acts upstream of or within, IEP PMID:9449849
- HBP5: acts upstream of or within, IMP PMID:22991161
- HEMA2: acts upstream of or within, IEP PMID:17416636
- HHP3: acts upstream of or within, IMP PMID:18614705
- HKL3 (hexokinase-like 3): acts upstream of or within, IEP PMID:17234224
- HSPRO2: acts upstream of or within, IMP PMID:18614705
- KIN10: involved in, IEP PMID:26471895
- LIG6: involved in, IMP PMID:20584150
- LRR XI-23 (Leucine-rich receptor-like protein kinase family protein): acts upstream of or within, IMP PMID:20811905
- LUG: involved in, IEP PMID:18390806
- LUH: involved in, IEP PMID:18390806
- LysoPL2: acts upstream of or within, IMP PMID:20345607
- MC8: acts upstream of or within, IEP PMID:17998208; IMP PMID:17998208
- MKP2: acts upstream of or within, IMP PMID:17586809
- MMH-1: acts upstream of or within, TAS PMID:9819050
- MPK3: acts upstream of or within, IEP PMID:10717008; TAS PMID:12119167
- MPK6 (MAP kinase 6): acts upstream of or within, IEP PMID:10717008
- MSD1: involved in, IEP PMID:41759612
- MSRB1: acts upstream of or within, IEP PMID:15923321 | involved in, IEP PMID:15923321; IEA
- MSRB2: involved in, IEP PMID:15923321; IEA
- NAC6: acts upstream of or within, IMP PMID:15295076
- NOA1: acts upstream of or within, IDA PMID:16272429
- NP1: acts upstream of or within, IDA PMID:10717008
- NPU: acts upstream of or within, IMP PMID:18614705
- NQR: acts upstream of or within, IEP PMID:7592828
- NUDT2: acts upstream of or within, IMP PMID:18798872
- NUDT7: acts upstream of or within, IEP PMID:16328543
- OXS3: acts upstream of or within, IMP PMID:18980652 | involved in, IEA
- OZF1: acts upstream of or within, IMP PMID:21188458
- P5CS1 (delta1-pyrroline-5-carboxylate synthase 1): acts upstream of or within, IMP PMID:17971042
- PAL1: acts upstream of or within, IEP PMID:15634198
- PAL2: acts upstream of or within, IEP PMID:15634198
- PARP1 (poly(ADP-ribose) polymerase 2): acts upstream of or within, IEP PMID:17823244
- PCR2: acts upstream of or within, IMP PMID:18614705
- PHYB: involved in, IMP PMID:36401805
- PLDGAMMA1: acts upstream of or within, IMP PMID:22163277
- PLDGAMMA2: acts upstream of or within, IMP PMID:22163277
- PMSR2 (peptidemethionine sulfoxide reductase 2): acts upstream of or within, IMP PMID:19392687
- PnsB5: acts upstream of or within, IMP PMID:18614705 | involved in, IEA; IBA
- PPR40: acts upstream of or within, IMP PMID:18305213
- PRXIIF: acts upstream of or within, IMP PMID:15632145
- PTI1-4 (Protein kinase superfamily protein): acts upstream of or within, IEP PMID:21276203 | involved in, IEP PMID:21276203
- RABG3E: acts upstream of or within, IEP PMID:14657401; IMP PMID:14657401
- RCD1: involved in, IBA
- RHL41 (C2H2-type zinc finger family protein): acts upstream of or within, IEP PMID:16183833; IMP PMID:16183833
- ROC4: acts upstream of or within, IMP PMID:18845687
- RPL23AA: acts upstream of or within, IEP PMID:18566829 | involved in, IEA
- RPL23AB: acts upstream of or within, IEP PMID:18566829 | involved in, IEA
- RSR4: acts upstream of or within, IMP PMID:16236150
- SAG21: acts upstream of or within, IMP PMID:17092320 | involved in, IEP PMID:17092320
- SEN1: acts upstream of or within, IEP PMID:15295076
- SEU: involved in, IEP PMID:18390806
- SIP1: acts upstream of or within, IEP PMID:18502973
- SIP2: acts upstream of or within, IEP PMID:18502973
- SIRB: acts upstream of or within, IMP PMID:18614705
- SOS1: acts upstream of or within, IMP PMID:17996020
- SPX2: involved in, IEP PMID:41759612
- SPX3 (SPX domain protein 3): involved in, IEP PMID:41759612
- SR1: involved in, IEP PMID:25058458
- SRO1: acts upstream of or within, IMP PMID:19625634 | involved in, IBA
- SRX: acts upstream of or within, IDA PMID:17217469
- STS: acts upstream of or within, IEP PMID:18502973
- STZ: acts upstream of or within, IMP PMID:18156220
- TAPX (thylakoidal ascorbate peroxidase): acts upstream of or within, IMP PMID:22334687 | involved in, IEA
- TEJ: acts upstream of or within, IMP PMID:21421372
- TIC (time for coffee): acts upstream of or within, IMP PMID:23869666
- TPPD: acts upstream of or within, IMP PMID:24800789
- TRX5: acts upstream of or within, IEP PMID:14976236
- TSB1: acts upstream of or within, IEP PMID:9501110
- TT4: acts upstream of or within, IEP PMID:9501110
- UVH1: acts upstream of or within, IMP PMID:11826311
- VSP2 (vegetative storage protein 2): acts upstream of or within, IEP PMID:11941471
- VTE1: acts upstream of or within, IEP PMID:15665245
- YUC6: acts upstream of or within, IMP PMID:26314500
- ZAT7: involved in, IMP PMID:14722088

Genes annotated directly: involved in, IEA (114):
ALPHA DOX2, APX1, APX5, APX6, AT1G05240, AT1G05250, AT1G14550, AT1G24110, AT1G30870, AT1G34510, AT1G44970, AT1G49570, AT1G68850, AT1G71695, AT1G77100, AT2G18140, AT2G18150, AT2G18980, AT2G22420, AT2G24800, AT2G34060, AT2G35380, AT2G37130, AT2G38380, AT2G38390,
AT2G39040, AT2G41480, AT2G43480, AT3G01190, AT3G03670, AT3G17070, AT3G21770, AT3G28200, AT3G32980, AT3G42570, AT3G43850, AT3G49960, AT3G50990, AT4G08780, AT4G11290, AT4G16270, AT4G17690, AT4G25980, AT4G26010, AT4G26288, AT4G30170, AT4G31760, AT4G33420, AT4G33870, AT4G36430,
AT4G37520, AT4G37530, AT5G06730, AT5G14130, AT5G15180, AT5G17820, AT5G19880, AT5G19890, AT5G24070, AT5G39580, AT5G40150, AT5G47000, AT5G51890, AT5G58390, AT5G58400, AT5G64100, AT5G64110, AT5G64120, AT5G66390, CAT1, CAT3, CRK15, CRK16, CRK22, CRK25,
CRK30, CRK31, CRK32, CRK6, CRK8, FER1, FER3, FER4, GolS10, GolS5, GolS6, GolS7, GPX1, GPX2, GPX3, GPX4, GPX5, GPX6, GPX7, MSRB3, MSRB4, MSRB5, MSRB6, MSRB7, MSRB8,
MSRB9, PA2, PER4, PER64, Prx37, PRX52, PRXCA, PRXCB, PRXR1, RCI3, RHS18, RHS19, SAPX, TL29

Further genes annotated to more specific terms (174):
AT4G00290, GSH1, RSH4, AO4, SVR3, WRKY70, CRK2, ATMPK8, iqd21, WRKY53, AT1G79600, AT2G41090, PMSR4, HK5, SAL1, AT5G24640, LON3, AT5G21105, CRY1, AT1G54050, PUB4, AT5G36920, AT4G38930, WRKY8, NTRA,
DHAR1, MSL10, TPX2, ERF6, AT3G56350, WRKY30, NPL41, BIP3, AT1G66330, GRXS13, AT1G59860, DREB2A, MEK1, BT2, AT3G25290, MED32, CRL, AT5G20500, PMSR1, MPK7, PNG1, EX2, RAP2.11, MSRA5, TCH2,
AT3G10930, AT3G13610, AT2G47970, ACDO1, AT4G00234, AT3G02790, VTC5, XDH1, CML37, AT2G46320, EX1, AT5G47530, AT4G20190, LACS6, ATOZI1, AT5G13240, AT3G02840, TPS04, LON1, KTI1, NTRC, SBP1, TPX1, AT5G05300, NAC3,
ABCG14, BT1, HSP18.2, WRKY54, MAPKKK20, PMSR3, MTM1, UPL5, STOP1, AT1G65990, JAC1, CEST, SAG20, ATHSP22.0, ROL5, AT3G28580, AT5G58980, AT1G60740, AT3G23020, NDPK2, DSS1(I), BT3, AT4G11170, AT3G59070, HSP17.6II,
AT4G13540, NTRB, AT2G05590, FIB4, OPR3, AT4G34540, UGT74E2, GrxC5, AT5G44660, AT1G53540, LOX4, ABCG40, HSP17.6A, LSD1, ADH1, AT2G41730, PAP1, ABCG39, DSS1(V), TLP3, CRK7, AT2G38010, LCD1, JAR1, AT2G04850,
RBP45B, BT4, GRXC1, AT3G21650, AT5G16470, LACS7, NAC017, GRXC2, A/N-InvA, PAP17, AT1G51400, AT3G08640, AT2G34910, AT5G36925, AT1G07380, CRCK1, AT1G77370, AT2G20270, AT3G17800, OZS1, LTI78, AT5G37670, BT5, GRI, AT5G57345,
AT5G55580, LON4, EMB93, NDPK1, UFD1, CDC48, AT2G29070, GP ALPHA 1, HSF A4A, SCL14, AT4G21870, GI, PRXQ, CLPR4, EDS1, AT3G08630, AT5G48750, CCS, HSP17.4, CINV1, AT3G52960, CYT1, HSFA2, TIL

GO term: response to oxidative stress
Any process that results in a change in state or activity of a cell or an organism (in terms of movement, secretion, enzyme production, gene expression, etc.) as a result of oxidative stress, a state often resulting from exposure to high levels of reactive oxygen species, e.g. superoxide anions, hydrogen peroxide (H2O2), and hydroxyl radicals.
Identifier: GO:0006979
Parent terms: is a response to stress
Child terms with annotated genes: response to reactive oxygen species (183); response to hydroperoxide (3); cellular response to oxidative stress (101); detection of oxidative stress (1); response to photooxidative stress (13)
